# positive regulation of mast cell degranulation

Organism: Macaca mulatta
Source: Gene Ontology annotations
Aspect: biological process
Evidence codes: IEA electronic annotation

Any process that activates or increases the frequency, rate or extent of mast cell degranulation.

Genes annotated directly (2):
- SPHK2 (sphingosine kinase 2): involved in, IEA
- FGR (FGR proto-oncogene, Src family tyrosine kinase): involved in, IEA

Further genes annotated to more specific terms (4):
SNX4 VAMP8 PLA2G3 VAMP7

Identifier: GO:0043306
Synonyms: positive regulation of mast cell granule exocytosis; up regulation of mast cell degranulation; up-regulation of mast cell degranulation; upregulation of mast cell degranulation
Parent terms: is a positive regulation of leukocyte degranulation; is a regulation of mast cell degranulation
Regulates: positively regulates mast cell degranulation
Child terms with annotated genes: positive regulation of histamine secretion by mast cell (4)
